Organism: Homo sapiens
Source: ChEA3 tissue library, circulatory
Content: genes co-expressed with the factor in samples of this tissue

Co-expressed genes (300):
MFSD8 USP45 DNAJC24 FBXO3 CCDC171 ZNG1A DCHS2 FSD1L CEP57L1 ZNF559 FMR1 MRE11 HIBCH CEP97 TENT2 CEP44 WHAMMP2 TBC1D32 TYW5 KIAA0825 ZNF573 PDXDC2P ANKRD20A19P RP11-504P24.3 SHPRH
ZNF439 TCEANC2 GPALPP1 RP11-169L17.3 ALG10B ZNF761 B3GAT1 CNTLN ZNF441 ZNF626 ZNF225 TIMM23B CCDC91 ZNF44 THAP6 TEX9 ZMYM6 LECT2 ZNF680 GADL1 ODF2L PTGR2 CHMP1B2P KRR1 DYNAP
PUS7L MMS22L SPEF2 SMAD2 LYRM7 ZNF37A ADH4 CCDC30 XRCC2 THOC1 ZNF429 BMS1P1 IFT88 MCM9 ZNF562 CYB5R4 ABHD12B GEN1 CFAP69 NDUFAF5 USF3 POU5F2 ZNF529 ANKRD20A3P NEMP2
TDRD3 PIK3C3 RP11-1023L17.1 ZNF100 GTPBP10 KRABD5 EFCAB6 ZNF765 CAPS2 CCNC KANSL1L ZNF605 NAA25 KLF8 SULT1C5P MYSM1 LLPH SERPINA10 SREK1 ZNF440 TTC34 RBAK ALG11 CCSAP RP11-64D22.1
ZNF549 POLK SLC35A3 CALB1 S100PBP ATG10 CLHC1 PTCD3 MTAP TEX10 ZNF780B RBM28 CLLU1 DRC8 RP11-15J10.8 HACD4 FAM151B COL10A1 SUGT1 PPM1A PPP5D1P DLEU1 IGFL4 ZNF233 ZNF670-ZNF695
RAB11FIP2 ZNF621 DDHD1 PRDM5 PDE8B SSBP2 ZNF480 STK33 MTX3 ACSM2A ZNF788P CCDC14 L2HGDH GLIPR1L2 TIGD1 ZNF638 ZNF37BP FAM120C TBL1XR1 TSEN2 DET1 KATNBL1 SMIM8 NPAP1 PHC3
SCLT1 NAPB TRAPPC3L TSNAX GPR155 PFN1P2 LCN15 C21orf91 STXBP4 RP11-646I6.3 HELB LRRC49 RUFY2 DNAJB14 CECR7 CBR4 FER SPATA6 AKAP7 DMTF1 ASCC1 SHC4 ZDHHC17 PTEN CCDC66
INO80D UTS2B HSPBAP1 PATE4 PEX1 CCDC122 AKR1B15 RXYLT1 AC008072.1 ERVW-1 THUMPD1 UGT1A1 INSYN2A ZNF667 MKLN1 SLC22A25 USP15 PPM1B FGF13 EPPIN CFAP221 TPK1 ZNF546 TPH2 ZNF470
HLA-L RP11-307A17.2 CHRM5 KCNV1 HTRA4 FAM47E ZEB2 CCDC125 NAPG SCG3 ZNF736 CCDC90B OLA1P3 ZRANB3 PIGB BMS1P2 CLN5 ZNF280D UNC13C ORC4 GOLGA2P5 POLR1HASP KCNB1 STK3 ANGEL2
NME7 RP11-455G16.1 CCDC148 GTF2IP7 NBEAL1 ATP10B ZNF347 METTL6 PPP1R12A AP3B2 NHLRC3 ZNF570 AMN1 N4BP2L2 NXNL2 RPAP2 TRAPPC6B CCDC169 BEST3 RNPC3 POTEC ST7L ANKRD20A5P RP11-124L9.2 USP33
DCUN1D1 ZDHHC15 NIBAN3 ZNF564 C4BPB ZNF587B TMC2 PTBP2 HUNK ZNF780A RP5-1000K24.2 C2orf81 BRWD1 UNC80 SPATA6L ZC3H14 ZNF154 ARID2 CTDSPL2 DHFR2 ALG13 CIBAR1 NUFIP2 CEP112 MAPDA
PTAR1 SUCLG2P4 CLOCK ATXN3 HECTD2 RP11-9J18.1 ALPK1 LINC00680 VNN3P HAPSTR1 SPICE1 ZNF7 ATXN7 PRR4 TMEM229B HERC4 UBN2 CCDC39 MTRFR NOPCHAP1 GK5 DICER1 NUDT16L2P GALR1 MYO9A

Transcription factor: MTERF1 (mitochondrial transcription termination factor 1)
